Gene list: Genetic steroid-resistant nephrotic syndrome ORPHA:656
Species: Homo sapiens
Database: Enrichr library Orphanet Augmented 2021
Set type: genes associated with a disease
Resource: http://www.orphadata.org/

Genes (129):
- NCBP1 (nuclear cap binding protein subunit 1)
- TTF2 (transcription termination factor 2)
- TICRR (TOPBP1 interacting checkpoint and replication regulator)
- NCAPD2 (non-SMC condensin I complex subunit D2)
- SF3B3 (splicing factor 3b subunit 3)
- PLCE1 (phospholipase C epsilon 1)
- PTPRO (protein tyrosine phosphatase receptor type O)
- IPO5 (importin 5)
- UBR5 (ubiquitin protein ligase E3 component n-recognin 5)
- CNOT1 (CCR4-NOT transcription complex subunit 1)
- XPO1 (exportin 1)
- POLR3A (RNA polymerase III subunit A)
- ECPAS (Ecm29 proteasome adaptor and scaffold)
- CENPI (centromere protein I)
- POLR1A (RNA polymerase I subunit A)
- NAA15 (N-alpha-acetyltransferase 15, NatA auxiliary subunit)
- TSR1 (TSR1 ribosome maturation factor)
- GTF3C4 (general transcription factor IIIC subunit 4)
- KNL1 (kinetochore scaffold 1)
- NAA25 (N-alpha-acetyltransferase 25, NatB auxiliary subunit)
- CD2AP (CD2 associated protein)
- NCAPG2 (non-SMC condensin II complex subunit G2)
- SNRNP200 (small nuclear ribonucleoprotein U5 subunit 200)
- PRPF8 (pre-mRNA processing factor 8)
- DYNC1H1 (dynein cytoplasmic 1 heavy chain 1)
- ANLN (anillin, actin binding protein)
- PRKDC (protein kinase, DNA-activated, catalytic subunit)
- KCTD3 (potassium channel tetramerization domain containing 3)
- KIF20A (kinesin family member 20A)
- PAX2 (paired box 2)
- MCM8 (minichromosome maintenance 8 homologous recombination repair factor)
- DHX15 (DEAH-box helicase 15)
- GTF2I (general transcription factor IIi)
- COQ8B (coenzyme Q8B)
- NUP155 (nucleoporin 155)
- IPO7 (importin 7)
- NUP160 (nucleoporin 160)
- BMS1 (BMS1 ribosome biogenesis factor)
- HERC2 (HECT and RLD domain containing E3 ubiquitin protein ligase 2)
- SUPT16H (SPT16 homolog, facilitates chromatin remodeling subunit)
- NPHS2 (NPHS2 stomatin family member, podocin)
- CENPF (centromere protein F)
- MCM4 (minichromosome maintenance complex component 4)
- NUP85 (nucleoporin 85)
- WT1 (WT1 transcription factor)
- PDS5A (PDS5 cohesin associated factor A)
- CIT (citron rho-interacting serine/threonine kinase)
- LRPPRC (leucine rich pentatricopeptide repeat containing)
- ARHGAP24 (Rho GTPase activating protein 24)
- IARS1 (isoleucyl-tRNA synthetase 1)
- SMARCC1 (SWI/SNF related BAF chromatin remodeling complex subunit C1)
- ARHGDIA (Rho GDP dissociation inhibitor alpha)
- STIL (STIL centriolar assembly protein)
- PDCD11 (programmed cell death 11)
- DDB1 (damage specific DNA binding protein 1)
- NUP205 (nucleoporin 205)
- CAND1 (cullin associated and neddylation dissociated 1)
- UTP20 (UTP20 small subunit processome component)
- FANCI (FA complementation group I)
- TNPO1 (transportin 1)
- IQGAP3 (IQ motif containing GTPase activating protein 3)
- TBC1D8B (TBC1 domain family member 8B)
- NUP107 (nucleoporin 107)
- NUP133 (nucleoporin 133)
- NPHS1 (NPHS1 adhesion molecule, nephrin)
- CAPRIN1 (cell cycle associated protein 1)
- ICE1 (interactor of little elongation complex ELL subunit 1)
- LARS1 (leucyl-tRNA synthetase 1)
- KIF23 (kinesin family member 23)
- ASPM (assembly factor for spindle microtubules)
- IPO9 (importin 9)
- EIF3A (eukaryotic translation initiation factor 3 subunit A)
- ZC3H14 (zinc finger CCCH-type containing 14)
- UGGT1 (UDP-glucose glycoprotein glucosyltransferase 1)
- KTN1 (kinectin 1)
- HUWE1 (HECT, UBA and WWE domain containing E3 ubiquitin protein ligase 1)
- HACD3 (3-hydroxyacyl-CoA dehydratase 3)
- TPR (translocated promoter region, nuclear basket protein)
- KIF11 (kinesin family member 11)
- CHD4 (chromodomain helicase DNA binding protein 4)
- TRPC6 (transient receptor potential cation channel subfamily C member 6)
- ECT2 (epithelial cell transforming 2)
- QSER1 (glutamine and serine rich 1)
- HEATR1 (HEAT repeat containing 1)
- ANKFY1 (ankyrin repeat and FYVE domain containing 1)
- MTREX (Mtr4 exosome RNA helicase)
- LARP1 (La ribonucleoprotein 1, translational regulator)
- GCN1 (GCN1 activator of EIF2AK4)
- XPO5 (exportin 5)
- BAZ1B (bromodomain adjacent to zinc finger domain 1B)
- TASOR2 (transcription activation suppressor family member 2)
- URB1 (URB1 ribosome biogenesis factor)
- SMC2 (structural maintenance of chromosomes 2)
- MAGI2 (membrane associated guanylate kinase, WW and PDZ domain containing 2)
- RFWD3 (ring finger and WD repeat domain 3)
- CRB2 (crumbs cell polarity complex component 2)
- ACTN4 (actinin alpha 4)
- CLTC (clathrin heavy chain)
- ZMYM4 (zinc finger MYM-type containing 4)
- ANKRD17 (ankyrin repeat domain 17)
- POLA1 (DNA polymerase alpha 1, catalytic subunit)
- KIF4A (kinesin family member 4A)
- CENPE (centromere protein E)
- CSE1L (chromosome segregation 1 like)
- MSH6 (mutS homolog 6)
- U2SURP (U2 snRNP associated SURP domain containing)
- CKAP5 (cytoskeleton associated protein 5)
- EMP2 (epithelial membrane protein 2)
- NDC1 (NDC1 transmembrane nucleoporin)
- KPNB1 (karyopherin subunit beta 1)
- APOL1 (apolipoprotein L1)
- MYO1E (myosin IE)
- GAPVD1 (GTPase activating protein and VPS9 domains 1)
- DROSHA (drosha ribonuclease III)
- NUCKS1 (nuclear casein kinase and cyclin dependent kinase substrate 1)
- EMC1 (ER membrane protein complex subunit 1)
- COL4A3 (collagen type IV alpha 3 chain)
- ANAPC1 (anaphase promoting complex subunit 1)
- POLQ (DNA polymerase theta)
- GART (phosphoribosylglycinamide formyltransferase, phosphoribosylglycinamide synthetase, phosphoribosylaminoimidazole synthetase)
- LARP4 (La ribonucleoprotein 4)
- GSTCD (glutathione S-transferase C-terminal domain containing)
- WDHD1 (WD repeat and HMG-box DNA binding protein 1)
- NUP93 (nucleoporin 93)
- CANX (calnexin)
- DHX9 (DExH-box helicase 9)
- G3BP1 (G3BP stress granule assembly factor 1)
- INF2 (inverted formin 2)
- NUP37 (nucleoporin 37)
